# hsa-miR-4708-3p

Organism: Homo sapiens
Source: Harmonizome dataset TargetScan Predicted Nonconserved microRNA Targets
Set type: microRNA
Association: target gene-microRNA associations predicted using nonconserved miRNA seed sequences
Measurement: association by computational motif search

Genes (295):
NUP210, MYO1F, FN3KRP, MMP10, ZNF576, NUMB, CCDC87, KRABD5, IL23R, PRDM5, ZXDA, KRTAP2-1, RPGR, GCNT3, RFC2, SPRR1B, ARSG, TMEM177, DAAM1, RAX, HNMT, SMC1B, GJC2, NIBAN1, PRSS21,
CUEDC1, SPCS3, APOB, ZMYND12, OPA1, ZNF521, DGKG, WARS2, CD209, CEP43, AXDND1, LRRC61, IL18BP, OPHN1, NPY4R, TRUB1, TMX4, NET1, TXLNA, BTN3A1, RBM12, BTD, FBXO17, CATSPER3, ITGB5,
ST7L, BFAR, EIF4E1B, FAHD1, CPN2, POLA1, C2orf68, PRKRIP1, RPL10, FAM228A, DRP2, EP300, FAM181A, XKR8, HDHD2, ZDHHC11, DLX4, MAGEB2, CDC25B, NOTCH3, EDC3, YBEY, WDR3, YRDC, HOGA1,
MAGEE1, CD58, DMRT3, LDAH, CMPK1, F13A1, DUOX1, BIN3, FXN, SCN1B, TENT5A, ZNF319, RAB1A, DEGS2, ADAM23, GNAT1, KRT32, GEN1, SHROOM4, TSEN54, CCDC40, PMVK, BTN3A2, GEMIN7, AQP6,
FLJ45513, CRMP1, FNTB, SLC66A1LP, CTDSP1, USP35, CASP2, CD34, JCAD, CHURC1-FNTB, GOLGA7B, CACFD1, TMEM53, PEPD, RRAGD, ACTN1, OSMR, SNAPC1, PRPS1, FOXRED2, POLR1E, CRACD, ATXN3, BAG4, MC1R,
FNDC5, HNRNPLL, SLF1, CAPN10, TRMT44, FGF17, RP9, BDKRB2, KIAA0825, IL17REL, SEPTIN12, ESS2, PI4K2A, IDE, PRDM10, HOXB13, ZAP70, PCGF3, STING1, CALU, SMOC1, VPS4A, PARM1, CAPSL, CD151,
GPR137B, TMEM70, ADGRD1, ABCB1, PIN4, OTUB1, KCNK7, SUN1, AMFR, CA5B, SLCO4C1, UBTD1, ANXA8, TMTC2, OLIG1, NEUROD4, TKT, FMNL2, ZNF468, KIF21B, ADORA2A, GDF6, ATP2C1, CCDC3, CSNK1A1L,
WSCD1, ANXA8L1, SPTLC3, LRRC15, TMC1, YKT6, CEMIP2, STAMBP, CSTPP1, PDGFRA, IL22RA2, MICAL1, RERGL, SLC66A2, TMTC1, DYNLL1, OSBPL10, UBR3, USP22, SGCG, NEURL1, SLIT1, ATG7, FABP2, SDR16C5,
CDKL2, KRTAP24-1, MPP2, RMI2, CCN1, DOK7, GINS1, LRRC31, NCOA7, ELN, SOCS2, SLCO1A2, NEMF, SPOCK1, PDGFD, ENAM, PCYT1B, UNG, DENR, GK, IFNAR1, NF1, APLF, DCAF16, MBD4,
SPRING1, SNX20, RASGRF2, ARFIP2, ABLIM2, VBP1, USP14, TAF5, FAM174B, BLOC1S2, JADE1, CYS1, GLUL, SYT4, ZSCAN12, ZNF561-AS1, HSPA12A, DLGAP5, MEP1A, RPL32, SCML2, CCNE2, UBN1, TRIM11, ZYG11A,
HADHB, FCAMR, BMPR2, TMEM81, ACADSB, GPKOW, RPL7L1, EEF2KMT, ALDH1A2, RSAD1, PAXBP1, AGRN, SDHAF2, NCAPH2, BTC, DNMT3A, TPM3, OAS2, HPCAL4, AGO4, OPRM1, RGS16, C1S, ANK2, FAM86C1P,
ST7, KCNQ3, GALM, FCRL5, CYB561D1, TM4SF4, ATM, GPAT3, MTX3, ATG13, CKB, DNPEP, FEM1A, SF3A1, PPM1B, UBXN7, PALD1, RXRA, CSF2RB, PRKX

Link: http://www.targetscan.org/cgi-bin/targetscan/vert_70/targetscan.cgi?mirg=hsa-miR-4708-3p
